# acyl-L-homoserine-lactone lactonohydrolase activity

Organism: Bos taurus
Source: Gene Ontology annotations
Aspect: molecular function
Evidence codes: IBA biological aspect of ancestor; IEA electronic annotation

Catalysis of the reaction: H2O + an N-acyl-L-homoserine lactone = H+ + an N-acyl-L-homoserine.

Genes annotated directly (3):
- PON1 (paraoxonase 1): enables, IEA
- PON2 (paraoxonase 2): enables, IEA; IBA
- PON3 (paraoxonase 3): enables, IEA

Identifier: GO:0102007
Parent terms: is a lactonohydrolase activity
